Relations of Homo sapiens H4C1 in MSigDB transcription factor motif sets, through Pathway Commons

H4C1 has its expression controlled by E2F1; E2F4; E4F1; MEF2A; RB1; TFDP1; TFDP2.